# H3K9me3 Treg Primary Cells

Organism: Homo sapiens
Source: Enrichr library Epigenomics Roadmap HM ChIP-seq
Set type: genes marked by a histone modification in a cell type, from ChIP-seq
Resource: http://www.roadmapepigenomics.org/

Genes (55):
- OR4A8 (olfactory receptor family 4 subfamily A member 8 (gene/pseudogene))
- FBXO39 (F-box protein 39)
- PCDHB4 (protocadherin beta 4)
- BIRC8 (baculoviral IAP repeat containing 8)
- OR4A5 (olfactory receptor family 4 subfamily A member 5)
- RANBP17 (RAN binding protein 17)
- ARHGAP39 (Rho GTPase activating protein 39)
- CDH19 (cadherin 19)
- RNF133 (ring finger protein 133)
- SULT1C3 (sulfotransferase family 1C member 3)
- EPS8 (EGFR pathway substrate 8, signaling adaptor)
- KLF14 (KLF transcription factor 14)
- OR5L2 (olfactory receptor family 5 subfamily L member 2)
- GFRAL (GDNF family receptor alpha like)
- IMPACT (impact RWD domain protein)
- NT5DC3 (5'-nucleotidase domain containing 3)
- PCDHGB8P (protocadherin gamma subfamily B, 8 pseudogene)
- NOS3 (nitric oxide synthase 3)
- UCP1 (uncoupling protein 1)
- RERGL (RERG like)
- OR1F1 (olfactory receptor family 1 subfamily F member 1)
- ZNF329 (zinc finger protein 329)
- GVINP1 (GTPase, very large interferon inducible pseudogene 1)
- CDH6 (cadherin 6)
- OR10H3 (olfactory receptor family 10 subfamily H member 3)
- ACOT12 (acyl-CoA thioesterase 12)
- CAPZA3 (capping actin protein of muscle Z-line subunit alpha 3)
- OR9G4 (olfactory receptor family 9 subfamily G member 4)
- OR5L1 (olfactory receptor family 5 subfamily L member 1)
- LCA5 (lebercilin LCA5)
- TJP1 (tight junction protein 1)
- SYT14 (synaptotagmin 14)
- MIR9-2 (microRNA 9-2)
- SULT1C4 (sulfotransferase family 1C member 4)
- SNX16 (sorting nexin 16)
- ADAM18 (ADAM metallopeptidase domain 18)
- RASSF9 (Ras association domain family member 9)
- ZSCAN18 (zinc finger and SCAN domain containing 18)
- FIGN (fidgetin, microtubule severing factor)
- STXBP5L (syntaxin binding protein 5L)
- STK3 (serine/threonine kinase 3)
- MAL2 (mal, T cell differentiation protein 2)
- KRTAP7-1 (keratin associated protein 7-1)
- PLCZ1 (phospholipase C zeta 1)
- CPNE4 (copine 4)
- HGF (hepatocyte growth factor)
- LHX8 (LIM homeobox 8)
- OR10H4 (olfactory receptor family 10 subfamily H member 4)
- INTU (inturned planar cell polarity protein)
- BDNF (brain derived neurotrophic factor)
- PITX2 (paired like homeodomain 2)
- CDC27 (cell division cycle 27)
- OR1F2P (olfactory receptor family 1 subfamily F member 2 pseudogene)
- XIAP (X-linked inhibitor of apoptosis)
- CDH10 (cadherin 10)
